Gene list: GOBP_PYRIMIDINE_CONTAINING_COMPOUND_SALVAGE
Species: Homo sapiens
Database: MSigDB 2026.2.Hs, GO biological process
Description: pyrimidine-containing compound salvage
Exact source: GO:0008655

Members (10):
- UPP2 (uridine phosphorylase 2)
- TPK1 (thiamin pyrophosphokinase 1)
- UCK2 (uridine-cytidine kinase 2)
- UCKL1 (uridine-cytidine kinase 1 like 1)
- UPP1 (uridine phosphorylase 1)
- TK1 (thymidine kinase 1)
- NME6 (NME/NM23 nucleoside diphosphate kinase 6)
- CDA (cytidine deaminase)
- UCK1 (uridine-cytidine kinase 1)
- TK2 (thymidine kinase 2)
